Phenotype: mitochondrial stress response variant
Species: Caenorhabditis elegans
Database: WormBase phenotype annotations
Description: Animals exhibit variations in their response to mitochondrial stress, compared to controls.
Identifier: WBPhenotype:0002434
Parent terms: is a cell stress response variant
Child terms with annotated genes: abnormal formation of mitochondrial stress granules (mitoSGs) (1)

Genes whose perturbation gives this phenotype (1):
- C30F12.2 (ATPase N2B): (allele) WBPaper00055419; (RNAi) WBPaper00055419

Further genes annotated to more specific terms (1):
lonp-1
